# luteinizing hormone signaling pathway

Organism: Rattus norvegicus
Source: Rat Genome Database Pathway Ontology annotations
Evidence codes: ISO sequence orthology

Lutenizing hormone signaling is important for the normal development and function of the ovaries and testes. It acts synergistically with the follicle-stimulating hormone.

Genes annotated directly: ISO from SMPDB (11):
- Esr1 (estrogen receptor 1)
- Gnas (GNAS complex locus)
- Prkacb (protein kinase cAMP-activated catalytic subunit beta)
- Cga (glycoprotein hormones, alpha polypeptide)
- Ppp1ca (protein phosphatase 1 catalytic subunit alpha)
- Lhcgr (luteinizing hormone/choriogonadotropin receptor)
- Adcy2 (adenylate cyclase 2)
- Lhb (luteinizing hormone subunit beta)
- Creb1 (cAMP responsive element binding protein 1)
- Gnb1 (G protein subunit beta 1)
- Gng12 (G protein subunit gamma 12)

Identifier: PW:0001070
Parent terms: is a peptide and protein hormone signaling pathway
